Congenital Diaphragmatic Hernia
Homo sapiens, miEAA, HMDD precursor

microRNAs (2):
- hsa-mir-10a
- hsa-mir-200b
